Organism: Homo sapiens
Source: Enrichr library Virus-Host PPI P-HIPSTer 2020
Set type: human proteins that interact, or are predicted to interact, with a virus or viral protein
Resource: http://phipster.org/

Genes (31):
TK1, FN1, PSMC1, ARHGEF4, RAD23B, TERF1, YME1L1, TAP2, BRCA1, YWHAZ, YWHAH, FIGNL1, PSMC6, GRB2, YWHAE, PSMC4, ATM, PAICS, YWHAG, YWHAB, SFN, TERF2, VCP, KATNAL2, STAT1,
KATNAL1, ICAM1, SRC, YWHAQ, PSMC5, PSMC2

Gene list: Rhinovirus B14 2C (P2-C)
